CCPG1 (Homo sapiens): relations recorded in MSigDB transcription factor motif sets

CCPG1 has its expression controlled by FOXN1; FOXO4.